UPF3A
Homo sapiens, Harmonizome dataset Pathway Commons Protein-Protein Interactions

UPF3 regulator of nonsense transcripts homolog A (yeast). This gene encodes a protein that is part of a post-splicing multiprotein complex involved in both mRNA nuclear export and mRNA surveillance. The encoded protein is one of two functional homologs to yeast Upf3p. mRNA surveillance detects exported mRNAs with truncated open reading frames and initiates nonsense-mediated mRNA decay (NMD). When translation ends upstream from the last exon-exon junction, this triggers NMD to degrade mRNAs containing premature stop codons. This protein binds to the mRNA and remains bound after nuclear export, acting as a nucleocytoplasmic shuttling protein. It forms with Y14 a complex that binds specifically 20 nt upstream of exon-exon junctions. This gene is located on the long arm of chromosome 13. Two splice variants encoding different isoforms have been found for this gene. [provided by RefSeq, Jul 2008] (NCBI Entrez Gene Database, 65110)

Link: http://www.ncbi.nlm.nih.gov/gene/65110
Set type: interacting protein
Association: protein-protein associations from low-throughput or high-throughput protein-protein interaction data
Measurement: association by data aggregation

Genes (30):
- ALYREF (Aly/REF export factor)
- APP (amyloid beta precursor protein)
- CASC3 (CASC3 exon junction complex subunit)
- DCP1A (decapping mRNA 1A)
- DCP2 (decapping mRNA 2)
- EIF4A3 (eukaryotic translation initiation factor 4A3)
- EXOSC10 (exosome component 10)
- EXOSC2 (exosome component 2)
- EXOSC4 (exosome component 4)
- GSK3B (glycogen synthase kinase 3 beta)
- HBB (hemoglobin subunit beta)
- HNRNPA1 (heterogeneous nuclear ribonucleoprotein A1)
- HNRNPC (heterogeneous nuclear ribonucleoprotein C)
- HTT (huntingtin)
- IFITM2 (interferon induced transmembrane protein 2)
- MAGOH (mago homolog, exon junction complex subunit)
- NXF1 (nuclear RNA export factor 1)
- PARN (poly(A)-specific ribonuclease)
- PIGT (phosphatidylinositol glycan anchor biosynthesis class T)
- RBM8A (RNA binding motif protein 8A)
- RNPS1 (RNA binding protein with serine rich domain 1)
- SMG1 (SMG1 nonsense mediated mRNA decay associated PI3K related kinase)
- SMG5 (SMG5 nonsense mediated mRNA decay factor)
- SMG7 (SMG7 nonsense mediated mRNA decay factor)
- SRRM1 (serine and arginine repetitive matrix 1)
- TOPORS (TOP1 binding arginine/serine rich protein, E3 ubiquitin ligase)
- UPF1 (UPF1 RNA helicase and ATPase)
- UPF2 (UPF2 regulator of nonsense mediated mRNA decay)
- UPF3B (UPF3B regulator of nonsense mediated mRNA decay)
- XRN1 (5'-3' exoribonuclease 1)
